GO term: adenosine receptor binding
Species: Canis lupus familiaris
Database: Gene Ontology annotations
Description: Binding to an adenosine receptor.
Identifier: GO:0031685
Parent terms: is a G protein-coupled receptor binding
Child terms with annotated genes: A1 adenosine receptor binding (2); A2A adenosine receptor binding (1)
Aspect: molecular function
Evidence codes: IEA electronic annotation

Genes annotated directly (1):
- USP4 (ubiquitin specific peptidase 4): enables, IEA

Further genes annotated to more specific terms (3):
NECAB2, P2RY1, P2RY2
